Organism: Canis lupus familiaris
Source: Gene Ontology annotations
Aspect: biological process
Evidence codes: IEA electronic annotation

Genes annotated directly (1):
- OSR1 (odd-skipped related transcription factor 1): involved in, IEA

GO term: posterior mesonephric tubule development
The progression of the posterior mesonephric tubule over time, from its initial formation to the mature structure. The posterior mesonephric tubule is an epithelial tube that is part of the mesonephros.
Identifier: GO:0072166
Parent terms: is a mesonephric tubule development
Child terms with annotated genes: specification of posterior mesonephric tubule identity (1)
